Gene set: N-terminal protein amino acid acetylation (GO:0006474)
Species: Drosophila melanogaster
Database: FlyEnrichr library GO Biological Process 2018
Set type: genes annotated to a Gene Ontology biological process

Genes (9):
- Naa15-16 (N(alpha)-acetyltransferase 15/16)
- Naa20A (N(alpha)-acetyltransferase 20 A)
- Naa30A (N(alpha)-acetyltransferase 30 A)
- Naa35 (N(alpha)-acetyltransferase 35)
- Naa40 (N(alpha)-acetyltransferase 40)
- Naa60 (N(alpha)-acetyltransferase 60)
- psidin (phagocyte signaling impaired)
- san (separation anxiety)
- vnc (variable nurse cells)
